Reduced granulocyte CD59 level
Homo sapiens, Human Phenotype Ontology gene annotations

Reduced level of CD59 on the granulocyte surface as assessed by flow cytometry.

Identifier: HP:0031555
Parent terms: is a Reduced granulocyte surface marker level

Genes with this phenotype in their diseases (1):
- PIGM (phosphatidylinositol glycan anchor biosynthesis class M): hypercoagulability syndrome due to glycosylphosphatidylinositol deficiency (OMIM:610293)
